Organism: Gallus gallus
Source: Gene Ontology annotations
Aspect: biological process
Evidence codes: IEA electronic annotation

Genes annotated directly (2):
- NR1H3 (nuclear receptor subfamily 1 group H member 3): involved in, IEA
- PPARA (peroxisome proliferator activated receptor alpha): involved in, IEA

GO term: negative regulation of cholesterol storage
Any process that decreases the rate or extent of cholesterol storage. Cholesterol storage is the accumulation and maintenance in cells or tissues of cholesterol, cholest-5-en-3 beta-ol, the principal sterol of vertebrates and the precursor of many steroids, including bile acids and steroid hormones.
Identifier: GO:0010887
Parent terms: is a regulation of cholesterol storage; is a negative regulation of lipid storage
Regulates: negatively regulates cholesterol storage
